# Mycobacterium Avium Complex

Organism: Homo sapiens
Source: Enrichr library Rare Diseases AutoRIF Gene Lists
Set type: genes associated with a disease
Resource: https://amp.pharm.mssm.edu/geneshot/

Genes (103):
ACE, ADM, AHR, ANG, APC, ARC, BAD, BAX, BCR, BID, C2, C3, C5, CA2, CCL2, CCR5, CD14, CD163, CD1A, CD2, CD28, CD4, CD40, CD68, CD80,
CD86, CDC42, CFP, CFTR, CRP, CXCR4, CYP3A4, DHFR, DST, EDA, ELL, EMB, FAP, FEV, GAL, GAN, GART, GATA2, HLA-A, HLA-B, HLA-DRB1, HP, ICAM1, IDE, IFNGR1,
IFNGR2, IL10, IL12RB1, IL17C, IL18, INHA, KIT, KL, LEPR, LIPA, LPA, MAK, MAL, MARCO, MICA, MIP, MNT, MOK, MSC, MYC, MYD88, NOD2, NODAL, NOS2, NPS,
NTM, PAM, PIP, PLA2G4A, PML, POMC, POR, RHO, SLC11A1, SMO, SPN, SRC, SRI, SRL, STAT1, STAT3, TANK, TG, TGFB1, TLR2, TLR4, TLR9, TNF, TOP2A, TST,
TUB, UBC, VEGFA
